# mandibulofacial dysostosis, Guion-Almeida type

Organism: Homo sapiens
Source: Alliance of Genome Resources disease annotations
Evidence codes: IAGP association of genotype and phenotype; IEA electronic annotation

A syndrome characterized by progressive microcephaly, micrognathia, microtia, dysplastic ears, preauricular skin tags, speech delay, significant developmental delay, midface and malar hypoplasia.

Associated genes (1):
- EFTUD2 (elongation factor Tu GTP binding domain containing 2): implicated via orthology, IEA based on Eftud2 (Mmu), SNU114 (Sce), eftud2 (Dre) | implicated, IAGP PMID:22305528; IAGP

Identifier: DOID:0080196
Synonyms: growth and mental retardation, mandibulofacial dysostosis, microcephaly, and cleft palate; mandibulofacial dysostosis-microcephaly syndrome; mandibulofacial dysostosis with microcephaly; MFDGA; MFDM; MFDM syndrome
Parent terms: is a autosomal dominant disease; is a intellectual disability; is a microcephaly; is a syndrome; is a Mandibulofacial Dysostosis
